siRNA transcription
Bos taurus, Gene Ontology annotations

The transcription of a small interfering RNA from an RNA template.

Identifier: GO:0140745
Parent terms: is a RNA-templated transcription
Aspect: biological process
Evidence codes: IEA electronic annotation

Genes annotated directly (1):
- TERT (telomerase reverse transcriptase): involved in, IEA
